# focal adhesion

Organism: Homo sapiens
Source: Harmonizome dataset COMPARTMENTS Curated Protein Localization Evidence Scores
Set type: cellular component
Association: protein-cellular component associations by integrating evidence from manual literature curation
Measurement: association by literature curation

Small region on the surface of a cell that anchors the cell to the extracellular matrix and that forms a point of termination of actin filaments. (Gene Ontology, GO_0005925)

Genes (355):
SNAP23, RPLP1, RPLP0, DDR2, TES, LMO7, AFAP1, LASP1, SCARB2, RPLP2, CDC42, CTNNB1, HMGA1, CNN1, CNN3, CNN2, RPL13A, TNC, MSN, RRAS, SPRY4, LIMA1, EGFR, ARHGEF7, NEXN,
ENAH, YES1, PLEC, CSRP1, CSRP2, AKAP12, NPM1, PDLIM1, RAB10, NECTIN2, EHD3, PDIA3, ARPC1A, DIXDC1, ADGRE5, CD99, FLOT1, HSP90B1, LIMD1, PTK2, PTK7, FBLIM1, MISP, ACTR3, ACTR2,
CAP1, VCL, FLOT2, HACD3, P4HB, EFNB2, MAP2K2, MAP2K1, RAC2, RAC1, S100A7, RPS3A, KIF23, BSG, SDCBP, CAT, FBLN7, SNTB2, SNTB1, CORO1B, CORO1C, RPL30, RPL38, FERMT1, RAB21,
TNS3, TNS1, TNS4, ALCAM, TPM4, CD151, YWHAZ, CD9, ARPC2, TSPAN4, TSPAN9, PDCD6IP, HSPA5, HSPA9, HSPA8, RPS4X, VASP, TRIOBP, MRC2, ARPC5, LAP3, PACSIN2, PALLD, PDPK1, PTK2B,
IQGAP1, LAMTOR3, RPS7, RPS5, RPS3, PIP5K1A, CAPN5, CAPN2, CAPN1, NFASC, PARVB, PARVA, PI4KA, PIP5K1C, DPP4, RPS2, RPS9, RPS8, RPL27, RPL23, RPL22, ADD1, STX16, RPL10A, DNM2,
RPS17, RPS16, RPS15, RPS14, RPS19, RPS18, RDX, VIM, RPS10, RPS11, CFL1, GJA1, PLAUR, NCSTN, AHNAK, CLTC, MPRIP, RPS13, ARF1, ARF6, CD44, FAP, PCBP2, GSN, PABPC1,
DLC1, PPP1CB, PPP1CC, ZYX, SLC9A1, L1CAM, CD46, PAK4, PAK1, GRB7, TEK, RPL18, RPL19, ILK, ARPC3, FOCAD, TGFB1I1, CDH13, HNRNPK, CD59, CD99L2, HSPG2, KRAS, ADAM9, RPL8,
ARPC5L, PROCR, RPS29, DST, SCARF2, RPL37A, PVR, MAPK3, MAPK1, NEDD9, DAB2, RPL9, RPL6, FHL3, FHL1, SYNE1, SYNE2, FLNA, CTNNA1, PLAU, B2M, FHL2, ACTC1, LAYN, RPL4,
RPL5, RPL3, RPL7, JAK1, MCAM, HSPA1B, HSPA1A, ASAP3, ITGA1, EPB41L2, ADAM10, G3BP1, CDC42EP1, CYFIP1, ACTN1, ACTN4, EZR, SORBS3, RPL12, DAG1, ITGA2, ITGA3, ITGA4, ITGA5, ITGA6,
ITGAV, IGF2R, PRKAR2A, GDI2, CALR, PPIB, PPIA, EPHA2, ZFYVE21, SLC4A2, ITGB1, ITGB3, ITGB5, DOCK7, YWHAE, YWHAG, FLRT2, FAT1, FERMT2, RPL7A, NRP1, SYNPO2, YWHAQ, YWHAB, ITGA11,
ACTB, CASK, ANXA1, ANXA5, ANXA6, PGM5, PPP1R12A, PXN, THY1, RALA, TGM2, NCKAP1, PPFIBP1, JUP, NHS, ATP6V0C, CD81, FES, SVIL, RRAS2, TNS2, ITGA8, RHOB, RHOA, RHOG,
CTTN, ENG, FLT1, TLN2, TLN1, GIT2, GIT1, NUMB, MMP14, PFN1, HYOU1, GNB2, FLNB, FLNC, LPP, ICAM1, RPL31, MME, FZD2, FZD1, TWF1, PEAK1, MARCKS, PRUNE1, MPZL1,
TRIP6, CSPG4, CAV1, PDGFRB, HSPB1, RPS18P12, NHERF2, LIMS1, ARHGAP22, LIMS2, CDH2, ARHGAP24, GNA12, GNA13, LPXN, RND3, ARHGEF2, PNMA1, KIF22, LUC7L3, BCAR1, PDLIM2, PPFIA1, MDC1, SDC1,
CDH1, ACTN2, MYH6, MYH7, LMLN, ZNF185, REXO2, PTPRC, COP1, SENP1, PDLIM7, AIF1L, EVL, AATF, C2CD4B, KDM4B, EBAG9, LIG4, NUP214, HCK, TADA1, LCP1, TRPV4, AJUBA, LIMK1,
EPB41L5, SDC4, ZNF384, NOX4, ITGA2B
